GO term: regulation of intracellular signal transduction
Species: Sus scrofa
Database: Gene Ontology annotations
Description: Any process that modulates the frequency, rate or extent of intracellular signal transduction.
Identifier: GO:1902531
Synonyms: regulation of intracellular signaling cascade; regulation of intracellular signaling chain
Parent terms: is a regulation of signal transduction
Regulates: regulates intracellular signal transduction
Child terms with annotated genes: regulation of thyroid hormone receptor signaling pathway (1); regulation of TOR signaling (124); regulation of intracellular steroid hormone receptor signaling pathway (43); regulation of hippo signaling (34); regulation of peroxisome proliferator activated receptor signaling pathway (8); regulation of cytoplasmic pattern recognition receptor signaling pathway (102); regulation of canonical NF-kappaB signal transduction (188); regulation of MAPK cascade (365); regulation of retinoic acid receptor signaling pathway (7); regulation of calcium-mediated signaling (50); regulation of small GTPase mediated signal transduction (163); regulation of phosphatidylinositol 3-kinase/protein kinase B signal transduction (139); regulation of SMAD protein signal transduction (34); regulation of stress-activated protein kinase signaling cascade (18); regulation of vitamin D receptor signaling pathway (7); regulation of protein kinase C signaling (4); regulation of nitric oxide-cGMP mediated signal transduction (3); regulation of cAMP/PKA signal transduction (30); regulation of endoplasmic reticulum unfolded protein response (19); regulation of non-canonical NF-kappaB signal transduction (51); regulation of signal transduction by p53 class mediator (52); regulation of cell cycle checkpoint (29); regulation of hypoxia-inducible factor-1alpha signaling pathway (2); negative regulation of intracellular signal transduction (450); positive regulation of intracellular signal transduction (678); regulation of SREBP signaling pathway (6); regulation of intrinsic apoptotic signaling pathway (88)
Aspect: biological process
Further genes annotated only to more specific terms: 1204
Evidence codes: IBA biological aspect of ancestor; IEA electronic annotation

Genes annotated directly: involved in, IEA (14):
C1QTNF3, CRK, F1SCI4, LRRK2, MAP2K3, MAP2K6, MAPK3, MAPKAPK5, MAPKBP1, OBSCN, RASGRP1, ROS1, TEK, VAV2

Genes annotated directly: involved in, IBA (17):
- ANKRD54 (ankyrin repeat domain 54)
- LOC100624152 (ras GTPase-activating protein 4)
- NF1 (neurofibromin 1)
- PPM1D (protein phosphatase, Mg2+/Mn2+ dependent 1D)
- PPM1K (protein phosphatase, Mg2+/Mn2+ dependent 1K)
- RASA1 (RAS p21 protein activator 1)
- RASA2 (RAS p21 protein activator 2)
- RASA3 (RAS p21 protein activator 3)
- RASAL1 (RAS protein activator like 1)
- RASAL2 (RAS protein activator like 2)
- RASAL3 (RAS protein activator like 3)
- SAMD5 (sterile alpha motif domain containing 5)
- SAMSN1 (SAM domain, SH3 domain and nuclear localization signals 1)
- SASH3 (SAM and SH3 domain containing 3)
- SYNGAP1 (synaptic Ras GTPase activating protein 1)
- TIPE2 (TNF alpha induced protein 8 like 2)
- TNFAIP8 (TNF alpha induced protein 8)
